Organism: Homo sapiens
Source: Harmonizome dataset PFOCR Pathway Figure Associations 2024
Set type: pathway
Association: protein-pathway associations extracted from figures in published literature
Measurement: association by literature curation

Genes (8):
- SMAD2 (SMAD family member 2)
- SMAD4 (SMAD family member 4)
- SMAD3 (SMAD family member 3)
- SMAD1 (SMAD family member 1)
- SMAD7 (SMAD family member 7)
- PLG (plasminogen)
- SMAD5 (SMAD family member 5)
- SMAD6 (SMAD family member 6)

Gene set: PMC3018616__F1
TGFB superfamily signaling pathway (Pathway Figure Optical Character Recognition, )
Study: PMC3018616
Link: https://pfocr.wikipathways.org/figures/PMC3018616__F1.html
